Organism: Homo sapiens
Source: miEAA, GO Annotations indirect mature

microRNAs (8):
- hsa-miR-548e-5p
- hsa-miR-3148
- hsa-miR-4495
- hsa-miR-375-3p
- hsa-miR-5680
- hsa-miR-193b-3p
- hsa-miR-449b-3p
- hsa-miR-203a-3p

microRNA set: hormone receptor binding (GO:0051427)
